Organism: Homo sapiens
Source: DisGeNET, curated associations
Class: Neoplastic Process

Associated genes (31):
- CCR4 (C-C motif chemokine receptor 4): score 0.40; CTD; 1 papers
- IL2 (interleukin 2): score 0.40; CTD; 1 papers
- IRF4 (interferon regulatory factor 4): score 0.40; CTD; 1 papers
- FOXP3 (forkhead box P3): score 0.40; CTD; 1 papers
- IFNA1 (interferon alpha 1): score 0.35; CTD; 1 papers
- IL10 (interleukin 10): score 0.35; CTD; 1 papers
- IL4 (interleukin 4): score 0.34; CTD; 1 papers
- STAT3 (signal transducer and activator of transcription 3): score 0.34; CTD; 1 papers
- BIRC5 (baculoviral IAP repeat containing 5): score 0.32; CTD; 1 papers
- TLX1 (T cell leukemia homeobox 1): score 0.32; CTD; 1 papers
- IFNG (interferon gamma): score 0.32; CTD; 1 papers
- TERF2 (telomeric repeat binding factor 2): score 0.32; CTD; 1 papers
- BMP6 (bone morphogenetic protein 6): score 0.31; CTD; 1 papers
- FYN (FYN proto-oncogene, Src family tyrosine kinase): score 0.31; CTD; 1 papers
- GATA3 (GATA binding protein 3): score 0.31; CTD; 1 papers
- PLCG1 (phospholipase C gamma 1): score 0.31; CTD; 1 papers
- PRKCB (protein kinase C beta): score 0.31; CTD; 1 papers
- IKZF2 (IKAROS family zinc finger 2): score 0.31; CTD; 1 papers
- CD28 (CD28 molecule): score 0.30; CTD; 1 papers
- CCR7 (C-C motif chemokine receptor 7): score 0.30; CTD; 1 papers
- CSNK1A1 (casein kinase 1 alpha 1): score 0.30; CTD; 1 papers
- CSNK2A1 (casein kinase 2 alpha 1): score 0.30; CTD; 1 papers
- CSNK2B (casein kinase 2 beta): score 0.30; CTD; 1 papers
- CTLA4 (cytotoxic T-lymphocyte associated protein 4): score 0.30; CTD; 1 papers
- GPR183 (G protein-coupled receptor 183): score 0.30; CTD; 1 papers
- HNRNPA2B1 (heterogeneous nuclear ribonucleoprotein A2/B1): score 0.30; CTD; 1 papers
- IFNA2 (interferon alpha 2): score 0.30; CTD; 2 papers
- TP73 (tumor protein p73): score 0.30; CTD; 1 papers
- VAV1 (vav guanine nucleotide exchange factor 1): score 0.30; CTD; 1 papers
- ICOS (inducible T cell costimulator): score 0.30; CTD; 1 papers
- CARD11 (caspase recruitment domain family member 11): score 0.30; CTD; 1 papers

Disease: Adult T-Cell Lymphoma/Leukemia
UMLS: C0023493
